Organism: Homo sapiens
Source: Harmonizome dataset GeneRIF Biological Term Annotations
Set type: biological term
Association: gene-biological term associations from literature-supported statements describing functions of genes
Measurement: association by literature curation

Genes (15):
- STAB2 (stabilin 2)
- HNF4A (hepatocyte nuclear factor 4 alpha)
- ITGB1 (integrin subunit beta 1)
- TP53 (tumor protein p53)
- RGN (regucalcin)
- CDH1 (cadherin 1)
- GPC3 (glypican 3)
- CPS1 (carbamoyl-phosphate synthase 1)
- KEAP1 (kelch like ECH associated protein 1)
- NFE2L2 (NFE2 like bZIP transcription factor 2)
- APOH (apolipoprotein H)
- NADK2 (NAD kinase 2, mitochondrial)
- SREBF1 (sterol regulatory element binding transcription factor 1)
- HAMP (hepcidin antimicrobial peptide)
- ITGA4 (integrin subunit alpha 4)

Gene list: hep
